PMC6343723-kcbt-20-02-1523849-s001.docx-0-ERG ERG
Homo sapiens, Enrichr library Rummagene transcription factors

Study: PMC6343723
Set type: gene sets mined from supplementary tables of open-access papers
Resource: https://rummagene.com/

Genes (20):
ADGRA2 ESR1 EZH2 FANCA FBXW7 FGFR1 FGFR2 FGFR3 FGFR4 FLT1 FLT3 FLT4 FOXP4 GATA1 GNA11 GNAQ GNAS GUCY1A2 HOXA3 HRAS
